Organism: Homo sapiens
Source: Harmonizome dataset GeneRIF Biological Term Annotations
Set type: biological term
Association: gene-biological term associations from literature-supported statements describing functions of genes
Measurement: association by literature curation

Genes (8):
- CPB2 (carboxypeptidase B2)
- CXCL5 (C-X-C motif chemokine ligand 5)
- HTRA1 (HtrA serine peptidase 1)
- KRT8 (keratin 8)
- MTTP (microsomal triglyceride transfer protein)
- NOS3 (nitric oxide synthase 3)
- NOX4 (NADPH oxidase 4)
- WT1 (WT1 transcription factor)

Gene set: tunica
